GO term: regulation of synaptic vesicle fusion to presynaptic active zone membrane
Species: Sus scrofa
Database: Gene Ontology annotations
Description: Any process that modulates the frequency, rate or extent of synaptic vesicle fusion to the presynaptic membrane.
Identifier: GO:0031630
Synonyms: regulation of synaptic vesicle fusion to pre-synaptic membrane; regulation of synaptic vesicle fusion to presynaptic membrane
Parent terms: is a regulation of vesicle fusion; is a regulation of synaptic vesicle membrane organization
Regulates: regulates synaptic vesicle fusion to presynaptic active zone membrane
Child terms with annotated genes: positive regulation of synaptic vesicle fusion to presynaptic active zone membrane (11); regulation of calcium-dependent activation of synaptic vesicle fusion (2)
Aspect: biological process
Evidence codes: IBA biological aspect of ancestor; IEA electronic annotation; ISS sequence or structural similarity

Genes annotated directly (5):
- CPLX1 (complexin 1): involved in, IBA; IEA
- CPLX2 (complexin 2): involved in, IBA; IEA
- CPLX3 (complexin 3): involved in, IBA; IEA
- CPLX4 (complexin 4): involved in, IBA
- RAB3A (RAB3A, member RAS oncogene family): involved in, IEA; ISS

Further genes annotated to more specific terms (13):
- SYT5 (synaptotagmin 5)
- SYT13 (synaptotagmin 13)
- SYT4 (synaptotagmin 4)
- SYT2 (synaptotagmin 2)
- DOC2B (double C2 domain beta)
- RIMBP2 (RIMS binding protein 2)
- DOC2G (double C2 domain gamma)
- SYT8 (synaptotagmin 8)
- RPH3A (rabphilin 3A)
- PRRT2 (proline rich transmembrane protein 2)
- DOC2A (double C2 domain alpha)
- SYT9 (synaptotagmin 9)
- SYT1 (synaptotagmin 1)
